larva Ce
Caenorhabditis briggsae, WormBase development annotations

From the time after hatch till becomes adult.

Identifier: WBls:0000023
Parent terms: is a occurrent; is a nematode larval stage; part of postembryonic Ce
Child terms with annotated genes: L1 larva Ce (2); L2 larva Ce (2); L3 larva Ce (1); L4 larva Ce (1)

Genes expressed at this stage (2):
- CBG05942 (Protein CBG05942): WBPaper00042060
- Cbr-hda-1 (Protein CBR-HDA-1): WBPaper00043890

Further genes annotated to more specific terms (2):
CBG11663 Cbr-ges-1
